Organism: Sus scrofa
Source: Gene Ontology annotations
Aspect: molecular function
Evidence codes: IBA biological aspect of ancestor; IDA direct assay; IEA electronic annotation

Genes annotated directly (1):
- ADCYAP1: enables, IDA PMID:9603988; IBA; IEA

GO term: pituitary adenylate cyclase activating polypeptide activity
The action characteristic of pituitary adenylate cyclase activating polypeptide, a peptide produced in the hypothalamus that binds to receptors to exert pleiotropic effects including control of neurotransmitter release, vasodilation, bronchodilation, activation of intestinal motility, increase in insulin and histamine secretion, immune modulation, and stimulation of cell proliferation and differentiation.
Identifier: GO:0016521
Synonyms: pituitary adenylyl cyclase activating polypeptide activity
Parent terms: is a hormone activity
